Transcription factor: LEF1 (lymphoid enhancer binding factor 1)
Species: Homo sapiens
Database: TransmiR v3, ChIP-seq

Level 1: binding at a predicted promoter (61):
- hsa-mir-3132
- hsa-mir-4257
- hsa-mir-10401
- hsa-mir-3122
- hsa-mir-92b
- hsa-mir-5188
- hsa-mir-4460
- hsa-mir-548o
- hsa-mir-451a
- hsa-mir-4734
- hsa-mir-6859-2
- hsa-mir-4496
- hsa-mir-144
- hsa-mir-3648-2
- hsa-mir-26b
- hsa-mir-193a
- hsa-mir-4690
- hsa-mir-606
- hsa-mir-4761
- hsa-mir-1302-10
- hsa-mir-4739
- hsa-mir-6775
- hsa-mir-4726
- hsa-mir-4500
- hsa-mir-4732
- hsa-mir-4511
- hsa-mir-7978
- hsa-mir-5698
- hsa-mir-4457
- hsa-mir-3907
- hsa-mir-1538
- hsa-mir-8089
- hsa-mir-5194
- hsa-mir-616
- hsa-mir-8083
- hsa-mir-24-2
- hsa-mir-6132
- hsa-mir-6529
- hsa-mir-23a
- hsa-mir-22
- hsa-mir-7846
- hsa-mir-1302-3
- hsa-mir-4326
- hsa-mir-6883
- hsa-mir-3680-2
- hsa-mir-12136
- hsa-mir-6724-3
- hsa-mir-3648-1
- hsa-mir-6724-1
- hsa-mir-6741
- hsa-mir-8075
- hsa-mir-146b
- hsa-mir-1244-1
- hsa-mir-10396a
- hsa-mir-1302-2
- hsa-mir-6504
- hsa-mir-1305
- hsa-mir-649
- hsa-mir-4632
- hsa-mir-7854
- hsa-mir-27a

Level 2: binding at a promoter supported by high-throughput data (57):
hsa-mir-107, hsa-mir-1278, hsa-mir-1285-1, hsa-mir-1292, hsa-mir-1302-11, hsa-mir-1825, hsa-mir-301a, hsa-mir-302a, hsa-mir-302b, hsa-mir-302c, hsa-mir-302d, hsa-mir-30b, hsa-mir-30d, hsa-mir-3115, hsa-mir-3119-2, hsa-mir-3140, hsa-mir-3162, hsa-mir-33a, hsa-mir-3611, hsa-mir-3652, hsa-mir-367, hsa-mir-3939, hsa-mir-3940, hsa-mir-4258, hsa-mir-4453,
hsa-mir-4461, hsa-mir-4485, hsa-mir-454, hsa-mir-4642, hsa-mir-4651, hsa-mir-4655, hsa-mir-4738, hsa-mir-4743, hsa-mir-4748, hsa-mir-5009, hsa-mir-5094, hsa-mir-555, hsa-mir-5582, hsa-mir-632, hsa-mir-638, hsa-mir-641, hsa-mir-648, hsa-mir-6514, hsa-mir-6515, hsa-mir-6766, hsa-mir-6791, hsa-mir-6793, hsa-mir-6802, hsa-mir-6803, hsa-mir-6804,
hsa-mir-6825, hsa-mir-6859-1, hsa-mir-6859-3, hsa-mir-7976, hsa-mir-8086, hsa-mir-877, hsa-mir-933
